# negative regulation of D-glucose import across plasma membrane

Organism: Gallus gallus
Source: Gene Ontology annotations
Aspect: biological process
Evidence codes: IBA biological aspect of ancestor; IDA direct assay; IEA electronic annotation

Any process that stops, prevents, or reduces the frequency, rate or extent of the import of the hexose monosaccharide glucose into a cell.

Genes annotated directly (3):
- GPR50 (G protein-coupled receptor 50): involved in, IDA (part of astrocyte) PMID:12203393; IEA
- MTNR1A (melatonin receptor 1A): involved in, IDA (part of astrocyte) PMID:12203393; IEA
- PID1 (phosphotyrosine interaction domain containing 1): involved in, IBA; IEA

Genes annotated directly: involved in, IEA (6):
MTNR1B, APPL2, CERS1, GRB10, LOC107049501, ENPP1

Identifier: GO:0046325
Synonyms: down regulation of glucose import; down-regulation of glucose import; downregulation of glucose import; negative regulation of glucose import; negative regulation of glucose uptake
Parent terms: is a negative regulation of D-glucose transmembrane transport; is a regulation of D-glucose import across plasma membrane
Regulates: negatively regulates D-glucose import across plasma membrane
